Set: Carotid Artery Stenosis
Species: Homo sapiens
Database: Enrichr library GeDiPNet 2023
Set type: genes associated with a disease
Resource: http://gedipnet.bicnirrh.res.in/

Genes (9):
LMNA TNFRSF11B APOE SPP1 CXCL9 CLEC11A ZMPSTE24 YY1AP1 ABCA1
